Gene set: Germ Cell Tumor
Species: Homo sapiens
Database: Harmonizome dataset DisGeNET Gene-Disease Associations
Description: A cancer that is derived_from germ cells.. Neoplasms composed of primordial GERM CELLS of embryonic GONADS or of elements of the germ layers of the EMBRYO, MAMMALIAN. The concept does not refer to neoplasms located in the gonads or present in an embryo or FETUS. (Experimental Factor Ontology, EFO_0000514)
Link: https://www.disgenet.org/browser/0/1/0/C0205851
Set type: disease
Association: gene-disease associations curated from genetic association studies
Measurement: genetic association by data aggregation from genome-wide association and other genetic association studies

Genes (252):
ACE, ADCYAP1, AFP, AGO2, AKR1C1, AKR1C3, AKR1E2, AKT1, ALB, ALPG, ALPP, AMACR, AMH, APAF1, APC, APEX1, APP, AR, ASRGL1, ATF7IP, ATRNL1, AURKA, AXIN1, BCL10, BCL2,
BRAF, BSG, BUB1B, CA9, CASP9, CCDC6, CCL27, CCNB1, CCND1, CCND2, CD274, CD34, CD44, CD9, CDH1, CDK2, CDK4, CDKN1B, CDKN2A, CDKN2B, CHEK2, CIB1, CISH, CKAP4, CLEC10A,
CLSTN1, CRIPTO, CSE1L, CSF1R, CSF2, CSF3, CSH1, CSH2, CTCF, CTLA4, CTNNB1, CXCL12, CYP19A1, DCC, DDX4, DFFA, DHDH, DICER1, DMRT1, DMRT3, DMRTB1, DND1, DNMT3L, DPPA3, EBAG9,
EEF1A1, EGFR, ELK1, ENTPD5, EPCAM, ERBB2, ERCC1, ERCC4, ERG, ERVW-1, ESR1, ESR2, ESRP1, FAM50B, FAS, FAT1, FBXW7, FGF3, FGF4, FGFR3, FHIT, FLT1, FLT3, FOLH1, GAB2,
GATA4, GATA6, GCNA, GDF3, GH1, GOLPH3, GPC3, HIC1, HIF1A, HLA-A, HNF4A, HPGDS, HRAS, HSPB1, HSPB2, HSPB3, IDH2, IGF2, INTS2, ITPRID2, JAG2, JUP, KDR, KIF7, KIT,
KITLG, KRAS, LAMC2, LGALS3, LIF, LIN28A, LIPG, LPL, MAD2L1, MAGEA1, MAGED4, MAGED4B, MAPK1, MAPK15, MCF2, MDK, MDM2, MDM4, MLH1, MRPL28, MSH6, MTOR, MVP, MXI1, MYC,
MYOZ2, NANOG, NAT10, NDNF, NES, NME1, NME1-NME2, NME2, NOTCH1, NR5A1, NRAS, NRIP1, NTRK1, NUTM1, NXT1, PACC1, PADI4, PAGE1, PAGE4, PARP1, PCNA, PCYT1A, PDE11A, PDGFRB, PDLIM3,
PDPN, PEG3, PGF, PHC1, PIGF, PIK3CA, PIK3CB, PIK3CD, PIK3CG, PIWIL1, PIWIL2, PIWIL4, PML, POU5F1, PPP2R2A, PRDM14, PRSS21, PSMD10, PTEN, PTHLH, PTPN23, PTTG1, QPCT, RET, RPE65,
SALL4, SCNN1A, SENP1, SLAMF7, SLC22A3, SLC2A3, SLPI, SMAD4, SMUG1, SNAI3, SNRPN, SOX17, SOX2, SPANXA1, SPANXA2, SPATA6, SPRY4, SRPK1, SRSF5, SST, SUB1, TAL1, TBX1, TCF7L1, TEAD1,
TERT, TET1, TFPI2, TGFB2, TIMM8A, TK1, TK2, TKTL1, TNFRSF8, TNFSF8, TP53, TP63, TRIP13, TSPY1, TSPY10, TSPY3, UTF1, UVRAG, VDR, VEGFA, WNT8A, WT1, XPA, XRCC1, YTHDF3,
ZBTB16, ZNF354A
